microRNA set: positive regulation of insulin-like growth factor receptor signaling pathway
Species: Mus musculus
Database: miEAA, miRPathDB GO Biological process mature

microRNAs (2):
- mmu-miR-664-3p
- mmu-miR-503-5p
